age related macular degeneration 13
Danio rerio, Alliance of Genome Resources disease annotations

An age related macular degeneration conferred by heterozygous mutation in the CFI gene on chromosome 4q25.

Identifier: DOID:0110025
Synonyms: ARMD13
Parent terms: is a age related macular degeneration
Evidence codes: IEA electronic annotation

Associated genes (1):
- cfi (complement factor I): implicated via orthology, IEA based on CFI (Hsa)
